Relations of Homo sapiens RNASEH1 in curated interaction databases, through Pathway Commons

RNASEH1 interacts with ASPH (IntAct/BioGRID) [PMID 32296183]; BHLHA15 (BioGRID) [PMID 33961781]; C1QBP (BioGRID) [PMID 33961781]; CACTIN (BioGRID) [PMID 33961781]; CDK13 (BioGRID) [PMID 33961781]; CHCHD10 (BioGRID) [PMID 27499296]; CHCHD2 (BioGRID) [PMID 27499296, 33961781]; CLEC3A (IntAct/BioGRID) [PMID 28514442, 33961781]; CMAS (BioGRID) [PMID 33961781]; CRYAA (BioGRID) [PMID 24453475]; DDX50 (BioGRID) [PMID 33961781]; DDX54 (BioGRID) [PMID 33961781]; ECM1 (BioGRID) [PMID 33961781]; ELAVL1 (BioGRID) [PMID 19322201]; EMD (IntAct/BioGRID) [PMID 32296183]; FAM3C (IntAct/BioGRID) [PMID 32296183]; FOXD4 (IntAct/BioGRID) [PMID 25609649]; HIBADH (BioGRID) [PMID 33961781]; HNRNPH1 (BioGRID) [PMID 26760575]; KPNA4 (IntAct) [PMID 33060197]; LUC7L (IntAct/BioGRID) [PMID 26186194, 28514442, 33961781]; MAGED4 (BioGRID) [PMID 33961781]; MAGED4B (BioGRID) [PMID 33961781]; MEPCE (BioGRID) [PMID 29845934]; MZF1 (BioGRID) [PMID 33961781].
RNASEH1 interacts with NCS1 (IntAct/BioGRID) [PMID 32296183]; NKTR (BioGRID) [PMID 33961781]; NRM (IntAct/BioGRID) [PMID 32296183]; NUPR1 (BioGRID) [PMID 32780723]; PHF10 (BioGRID) [PMID 33961781]; RAF1 (BioGRID) [PMID 36244648]; RBM23 (BioGRID) [PMID 33961781]; RBM26 (BioGRID) [PMID 33961781]; RBM27 (BioGRID) [PMID 33961781]; RPA1 (BioGRID) [PMID 24332808]; RPA2 (BioGRID) [PMID 24332808]; RPA3 (BioGRID) [PMID 24332808]; SCAF11 (BioGRID) [PMID 33961781]; SERPINF2 (BioGRID) [PMID 33961781]; SLX4IP (IntAct) [PMID 19596235]; SNTG1 (BioGRID) [PMID 33961781]; SOX2 (IntAct) [PMID 23667531]; TM9SF1 (IntAct/BioGRID) [PMID 21988832]; TMEM11 (IntAct/BioGRID) [PMID 32296183]; TRIM25 (BioGRID) [PMID 29117863]; TRIM63 (BioGRID) [PMID 31391242]; UACA (BioGRID) [PMID 33961781]; ZNF638 (BioGRID) [PMID 33961781]; ZRANB1 (BioGRID) [PMID 35944360].